# mitochondrial protein catabolic process

Organism: Mus musculus
Source: Gene Ontology annotations
Aspect: biological process
Evidence codes: IBA biological aspect of ancestor; IEA electronic annotation; ISO sequence orthology; ISS sequence or structural similarity

The chemical reactions and pathways resulting in the breakdown of a mitochondrial protein. This process is necessary to maintain the healthy state of mitochondria and is thought to occur via the induction of an intramitochondrial lysosome-like organelle that acts to eliminate the damaged oxidised mitochondrial proteins without destroying the mitochondrial structure.

Genes annotated directly (8):
- Proca1 (protein interacting with cyclin A1): involved in, ISS
- Bnip3 (BCL2/adenovirus E1B interacting protein 3): involved in, ISS; IEA; ISO
- Bnip3l (BCL2/adenovirus E1B interacting protein 3-like): involved in, ISS; IEA; ISO
- Afg1l (AFG1 like ATPase): involved in, IEA; ISO
- Lonp1 (lon peptidase 1, mitochondrial): involved in, ISS; IEA; ISO
- Spata18 (spermatogenesis associated 18): involved in, IEA; ISS; IBA; ISO
- Yme1l1 (YME1-like 1 (S. cerevisiae)): involved in, IEA; ISO
- Pisd (phosphatidylserine decarboxylase): involved in, ISS; ISO

Identifier: GO:0035694
Synonyms: catabolism of mitochondrial protein; degradation of damaged mitochondrial protein
Parent terms: is a protein catabolic process; part of mitochondrion organization
